# GOMF_ALL_TRANS_RETINOL_DEHYDROGENASE_NADPPLUS_ACTIVITY

Organism: Mus musculus
Source: MSigDB 2026.2.Mm, GO molecular function

all-trans-retinol dehydrogenase (NADP+) activity

Members (15):
- Akr1b1 (aldo-keto reductase family 1 member B)
- Akr1b10 (aldo-keto reductase family 1, member B10)
- Akr1b7 (aldo-keto reductase family 1, member B7)
- Akr1b8 (aldo-keto reductase family 1, member B8)
- Dhrs2 (dehydrogenase/reductase member 2)
- Dhrs3 (dehydrogenase/reductase 3)
- Dhrs4 (dehydrogenase/reductase 4)
- Dhrs7 (dehydrogenase/reductase 7)
- Dhrs7l (dehydrogenase/reductase 7 like 1)
- Rdh10 (retinol dehydrogenase 10 (all-trans))
- Rdh11 (retinol dehydrogenase 11)
- Rdh12 (retinol dehydrogenase 12)
- Rdh13 (retinol dehydrogenase 13 (all-trans and 9-cis))
- Rdh14 (retinol dehydrogenase 14 (all-trans and 9-cis))
- Rdh8 (retinol dehydrogenase 8)

Exact source: GO:0052650
